Organism: Homo sapiens
Source: Harmonizome dataset NURSA Protein Complexes
Set type: protein complex
Association: protein-protein complex associations by identification of protein in complex recovered using IP-MS
Measurement: protein complex by immuno-precipitation followed by mass spectrometry

Genes (150):
- ACTG2 (actin gamma 2, smooth muscle)
- AHNAK (AHNAK nucleoprotein)
- ALPI (alkaline phosphatase, intestinal)
- ATM (ATM serine/threonine kinase)
- ATP5F1B (ATP synthase F1 subunit beta)
- B3GLCT (beta 3-glucosyltransferase)
- C4B (complement C4B (Chido/Rodgers blood group))
- CBFA2T3 (CBFA2/RUNX1 partner transcriptional co-repressor 3)
- CCDC198 (coiled-coil domain containing 198)
- CCNA2 (cyclin A2)
- CCNB1 (cyclin B1)
- CCNE2 (cyclin E2)
- CCS (copper chaperone for superoxide dismutase)
- CDC5L (cell division cycle 5 like)
- CDK17 (cyclin dependent kinase 17)
- CDK2 (cyclin dependent kinase 2)
- CDK3 (cyclin dependent kinase 3)
- CDKN1A (cyclin dependent kinase inhibitor 1A)
- CDKN1B (cyclin dependent kinase inhibitor 1B)
- CDKN1C (cyclin dependent kinase inhibitor 1C)
- CDT1 (chromatin licensing and DNA replication factor 1)
- CFAP46 (cilia and flagella associated protein 46)
- CHAMP1 (chromosome alignment maintaining phosphoprotein 1)
- CHD8 (chromodomain helicase DNA binding protein 8)
- CKS1B (CDC28 protein kinase regulatory subunit 1B)
- CKS2 (CDC28 protein kinase regulatory subunit 2)
- COPG1 (coat protein complex I subunit gamma 1)
- CS (citrate synthase)
- CSF1R (colony stimulating factor 1 receptor)
- CSNK2B (casein kinase 2 beta)
- CUL1 (cullin 1)
- DCD (dermcidin)
- DDHD1 (DDHD domain containing 1)
- DDX17 (DEAD-box helicase 17)
- DDX5 (DEAD-box helicase 5)
- DNAH6 (dynein axonemal heavy chain 6)
- DPP7 (dipeptidyl peptidase 7)
- DSP (desmoplakin)
- DYNC1H1 (dynein cytoplasmic 1 heavy chain 1)
- DYNLL1 (dynein light chain LC8-type 1)
- DYNLL2 (dynein light chain LC8-type 2)
- E2F4 (E2F transcription factor 4)
- EEF1A1 (eukaryotic translation elongation factor 1 alpha 1)
- EEF1A2 (eukaryotic translation elongation factor 1 alpha 2)
- EHMT2 (euchromatic histone lysine methyltransferase 2)
- EP400 (E1A binding protein p400)
- EPB41L4A (erythrocyte membrane protein band 4.1 like 4A)
- FCAMR (Fc alpha and mu receptor)
- FGR (FGR proto-oncogene, Src family tyrosine kinase)
- FLNA (filamin A)
- GATAD2B (GATA zinc finger domain containing 2B)
- GLYR1 (glyoxylate reductase 1 homolog)
- GPHN (gephyrin)
- GRB10 (growth factor receptor bound protein 10)
- GTF2I (general transcription factor IIi)
- GTF2IRD2B (GTF2I repeat domain containing 2B)
- H2AC7 (H2A clustered histone 7)
- H2BC10 (H2B clustered histone 10)
- H4C1 (H4 clustered histone 1)
- HCFC1 (host cell factor C1)
- HMMR (hyaluronan mediated motility receptor)
- HNRNPU (heterogeneous nuclear ribonucleoprotein U)
- HSP90AA1 (heat shock protein 90 alpha family class A member 1)
- HSP90AB1 (heat shock protein 90 alpha family class B member 1)
- HSPA1B (heat shock protein family A (Hsp70) member 1B)
- HSPA2 (heat shock protein family A (Hsp70) member 2)
- HSPA5 (heat shock protein family A (Hsp70) member 5)
- HSPA6 (heat shock protein family A (Hsp70) member 6)
- HSPA8 (heat shock protein family A (Hsp70) member 8)
- HSPB1 (heat shock protein family B (small) member 1)
- HTRA2 (HtrA serine peptidase 2)
- INTS11 (integrator complex subunit 11)
- INTS4 (integrator complex subunit 4)
- INTS9 (integrator complex subunit 9)
- KIF11 (kinesin family member 11)
- KIF2C (kinesin family member 2C)
- KLHL5 (kelch like family member 5)
- LIN54 (lin-54 DREAM MuvB core complex component)
- LMNA (lamin A/C)
- LRRC8B (leucine rich repeat containing 8 VRAC subunit B)
- MACF1 (microtubule actin crosslinking factor 1)
- MAD1L1 (mitotic arrest deficient 1 like 1)
- MAPK15 (mitogen-activated protein kinase 15)
- MED13L (mediator complex subunit 13L)
- MELTF (melanotransferrin)
- MRPS5 (mitochondrial ribosomal protein S5)
- MYH10 (myosin heavy chain 10)
- NDRG1 (N-myc downstream regulated 1)
- NEK9 (NIMA related kinase 9)
- NES (nestin)
- NOLC1 (nucleolar and coiled-body phosphoprotein 1)
- NONO (non-POU domain containing octamer binding)
- NPAT (nuclear protein, coactivator of histone transcription)
- NUDT5 (nudix hydrolase 5)
- NUMA1 (nuclear mitotic apparatus protein 1)
- NUP85 (nucleoporin 85)
- PAAF1 (proteasomal ATPase associated factor 1)
- PARP1 (poly(ADP-ribose) polymerase 1)
- PCNA (proliferating cell nuclear antigen)
- PDCD2L (programmed cell death 2 like)
- PDCD6 (programmed cell death 6)
- PHB2 (prohibitin 2)
- PML (PML nuclear body scaffold)
- POGZ (pogo transposable element derived with ZNF domain)
- PRKDC (protein kinase, DNA-activated, catalytic subunit)
- PSMC1 (proteasome 26S subunit, ATPase 1)
- PSMC2 (proteasome 26S subunit, ATPase 2)
- PSMC4 (proteasome 26S subunit, ATPase 4)
- PSMD1 (proteasome 26S subunit, non-ATPase 1)
- PSMD11 (proteasome 26S subunit, non-ATPase 11)
- PSMD2 (proteasome 26S subunit ubiquitin receptor, non-ATPase 2)
- PSMD3 (proteasome 26S subunit, non-ATPase 3)
- PSMD5 (proteasome 26S subunit, non-ATPase 5)
- PUF60 (poly(U) binding splicing factor 60)
- RANGAP1 (Ran GTPase activating protein 1)
- RBBP7 (RB binding protein 7, chromatin remodeling factor)
- RBL1 (RB transcriptional corepressor like 1)
- RBL2 (RB transcriptional corepressor like 2)
- RUVBL2 (RuvB like AAA ATPase 2)
- SACK1D (scaffolding CK1 anchoring protein D)
- SKA3 (spindle and kinetochore associated complex subunit 3)
- SKP1 (S-phase kinase associated protein 1)
- SKP2 (S-phase kinase associated protein 2)
- SLC25A3 (solute carrier family 25 member 3)
- SMTNL2 (smoothelin like 2)
- SPTBN1 (spectrin beta, non-erythrocytic 1)
- SUB1 (SUB1 regulator of transcription)
- SULT1E1 (sulfotransferase family 1E member 1)
- SYTL2 (synaptotagmin like 2)
- TAGLN2 (transgelin 2)
- TAPBP (TAP binding protein)
- TCOF1 (treacle ribosome biogenesis factor 1)
- TFDP1 (transcription factor Dp-1)
- TMTC1 (transmembrane O-mannosyltransferase targeting cadherins 1)
- TPD52 (tumor protein D52)
- TPR (translocated promoter region, nuclear basket protein)
- TRIM16L (tripartite motif containing 16 like (pseudogene))
- TRIM21 (tripartite motif containing 21)
- TUBA1C (tubulin alpha 1c)
- TUBA3E (tubulin alpha 3e)
- TUBB (tubulin beta class I)
- TUBB4B (tubulin beta 4B class IVb)
- TUBB6 (tubulin beta 6 class V)
- UBA52 (ubiquitin A-52 residue ribosomal protein fusion product 1)
- ULK1 (unc-51 like autophagy activating kinase 1)
- VIM (vimentin)
- XRCC4 (X-ray repair cross complementing 4)
- ZMYM4 (zinc finger MYM-type containing 4)
- ZNF160 (zinc finger protein 160)
- ZNF644 (zinc finger protein 644)

Set: SC-163 (CDK2)
